Gene list: PMC9464399-12872 2022 2841 MOESM3 ESM.xlsx-all Genes-1 D Vs Sham Down
Species: Homo sapiens
Database: Enrichr library Rummagene signatures
Study: PMC9464399
Set type: gene sets mined from supplementary tables of open-access papers
Resource: https://rummagene.com/

Labelled down (502):
AASDH, ABCA12, ABCB9, ABHD8, ABO, ACBD4, ACOT11, ACP5, ADGRA2, AGFG2, AIF1L, ALS2CL, ANKRD35, APBA1, APLNR, ARFGAP1, ARHGEF17, ARHGEF37, ARHGEF39, ARHGEF9, ARL16, ARMC7, ASB13, ASB8, ATP1B2,
ATP7B, B3GALT2, BAHCC1, BBS10, BCDIN3D, BCL11A, BLNK, BLOC1S3, BMPER, BORCS6, CABCOCO1, CABLES1, CACNA2D2, CACNB2, CACNB3, CALHM2, CAMKK1, CARD10, CARMIL1, CBFA2T2, CBR4, CBS, CBX2, CBX8, CC2D2A,
CCDC121, CCDC51, CCDC88C, CCDC89, CCL2, CCL26, CCM2L, CD38, CDCA8, CELSR2, CEP162, CHAF1B, CHRM2, CHST14, CIITA, CLDN10, CMKLR2, CMPK2, CNGB1, CNPY4, COL11A2, COL1A2, COL3A1, CPEB3, CRYBG2,
CTNS, CXXC5, CYBC1, DAB1, DACT3, DAPK2, DCLRE1A, DISP1, DNAL4, DPF3, ECHDC3, EFNA2, EFS, EHMT2, EID2B, EIF1B, ENOX1, EPHA4, ESPL1, ETV1, EXD2, EXOC3L2, EYA1, FABP5, FABP5P3,
FAM110B, FAM124A, FAM124B, FAM13C, FAM168A, FAM234B, FAM50B, FAM53B, FAM78A, FANCF, FAT1, FBXL15, FBXL18, FBXL8, FCER1A, FGD5, FGF13, FGF16, FGFR2, FLRT3, FOXD3, FOXS1, FRMD5, FZD2, FZD4,
GAB1, GAL3ST3, GCNT2, GDPGP1, GEMIN6, GINS1, GOLPH3L, GPC3, GPR153, GPX8, GRAP, GRAPL, GTF2A1L, HAAO, HAND2, HCN4, HES5, HEXIM2, HMCN1, HOXB6, HOXD1, HPS4, HS1BP3, HSPA1L, HTR1D,
HTR5A, HTRA1, HVCN1, ID1, IFT172, IL27RA, IMP3, INCENP, ING4, INKA1, IRAK1BP1, IRS1, IRX5, ITGA11, ITLN1, ITLN2, JRK, KAT7, KCNA5, KCNB1, KCNJ1, KCNJ12, KCNJ16, KCNJ18, KCNMB3,
KCNQ4, KCNS3, KCTD1, KDM4D, KDM4E, KDM4F, KIAA1549, KIAA1671, KIF15, KIF4A, KIF4B, KLHL11, KLHL25, KLRC4-KLRK1, KLRK1, KRABD3, LAMA3, LARGE2, LDLRAP1, LHX6, LIN52, LIPA, LIPT2, LIX1L, LMAN2L,
LMBR1L, LNP1, LPAR5, LPCAT4, LRFN3, LRIG2, LRRC10, LRRC17, LRRC3B, LRRC55, LRRC61, LRRC75A, LRRN1, LRRN2, LYSMD4, MACROH2A2, MALL, MAOB, MAP2K6, MAP3K4, MAPK12, MARCHF8, MARVELD1, MAVS, MAZ,
MBLAC2, MCM3, MED18, MEIS1, MEOX2, MESP2, MFNG, MFSD11, MGLL, MMACHC, MMP11, MMP15, MMRN2, MOXD1, MRFAP1, MRFAP1L1, MSH2, MTMR4, MVB12B, MYORG, MYPOP, NAALADL1, NCAPD2, NDNF, NDOR1,
NEURL1B, NIPAL3, NIPSNAP1, NMNAT1, NMUR1, NOS1AP, NOTCH3, NR1D2, NR2F2, NRARP, NREP, NRIP2, NRP1, NSL1, NTRK3, NUDT12, NUP43, NYNRIN, OAS2, OLFML2A, OSBPL7, OTOF, P2RY12, PAFAH1B3, PAIP2B,
PAQR7, PCDH12, PDE7B, PDP2, PER3, PEX11B, PEX12, PGAP4, PGBD1, PGBD2, PHETA1, PIK3C2B, PIK3IP1, PIK3R2, PIP4K2C, PIPOX, PIR, PKNOX2, PLA2G2D, PLA2G5, PLCG1, PLD1, PLEKHA7, PLEKHH3, PLPP7,
PLSCR4, PLXND1, PNMA8A, POGLUT2, POLE, POLR3B, PPARA, PPARGC1B, PPP1R16B, PPP1R26, PPWD1, PRAG1, PRIMPOL, PROB1, PRR12, PRRG3, PRRT1, PRRT2, PRSS35, PSKH1, PTPRO, PXYLP1, PYGO2, RAB42, RARB,
RARG, RCAN3, RCOR2, RD3L, RECQL5, REEP4, RERGL, RETREG3, RFC5, RHOBTB1, RHOBTB2, RNASE1, RNASEL, RNF166, RNF168, RNF26, RTN4R, RUNDC3B, S100PBP, SBK1, SEMA5B, SEMA6C, SENP8, SEPTIN4, SERTAD4,
SESN3, SGPP1, SIGLEC1, SIGLEC24P, SIGLECL1, SIRT4, SKIDA1, SLC16A5, SLC25A34, SLC25A42, SLC26A9, SLC27A1, SLC29A3, SLC2A10, SLC2A12, SLC35B4, SLC35E2A, SLC35E2B, SLC35F1, SLC45A1, SLC45A3, SLC46A1, SLC6A1, SLC7A9, SLC9A5,
SLC9A9, SLITRK4, SMAD6, SMARCAL1, SMUG1, SNX33, SOX13, SOX18, SOX4, SPOCD1, SPON2, SRGAP3, SSUH2, STK32B, STRADA, SUFU, SWSAP1, SYDE1, SYNC, SYT11, SYT7, TBX2, TBX20, TBX3, TCF15,
TCF19, TCF21, TCP11L2, TEDC2, TEF, THAP3, THSD1, TIPE1, TIRAP, TK2, TLCD5, TMCO4, TMEM106A, TMEM150C, TMEM177, TMEM215, TMEM26, TMEM265, TMEM79, TMPRSS13, TNFRSF19, TNFSF10, TNN, TOB1, TONSL,
TOR4A, TP53INP1, TPD52L1, TRIM32, TRIM45, TRIM6, TRIM65, TRIM68, TRIM7, TRIML2, TSPAN11, TSPAN15, TTC5, TTI2, TUB, TUBD1, TULP2, UBA7, UBE2T, UNC5B, UPK3A, USHBP1, USP21, USP40, VANGL1,
VASH1, VIPAS39, VMAC, VPS33B, VSIG10, VSIG4, WNK4, WRAP73, WSCD1, XKR8, XPO1, ZAP70, ZBED3, ZBTB12, ZBTB25, ZBTB3, ZBTB45, ZCCHC24, ZFP41, ZFP62, ZFP64, ZKSCAN3, ZKSCAN4, ZKSCAN5, ZKSCAN7,
ZMYM3, ZNF124, ZNF136, ZNF169, ZNF174, ZNF213, ZNF251, ZNF266, ZNF362, ZNF423, ZNF436, ZNF521, ZNF541, ZNF561, ZNF562, ZNF618, ZNF670, ZNF691, ZNF827, ZNF852, ZNF880, ZSCAN12, ZSCAN20, ZSCAN26, ZSCAN30,
ZSWIM1, ZSWIM9
